STAT1 GM12878 HG19
Homo sapiens, ChEA3, ENCODE ChIP-seq library

Content: genes bound by the factor in one ENCODE ChIP-seq experiment

Putative targets (1859):
IKZF5, ATG4B, SMUG1, CRACR2A, CHST11, PPP6C, METTL2A, FEZ1, AAGAB, TOMM20L, CALU, SLC49A4, MRPS25, ZNF251, WASHC5, INPP5D, SUN2, IER2, CD274, TERF2, DLL4, CDKL2, SNRNP48, HLTF, HSD17B10,
SLC35G1, STN1, CMPK2, MTCH2, ZNF674, ZNF273, EIF2B1, POLR2I, BBS12, ITPR1, CNDP2, RPS7, STK11IP, AMER1, IQCE, SLC38A6, FANCB, ZNF143, BCLAF1, ZSWIM1, KDM1A, ADHFE1, H4C3, KHK, CCDC88B,
RPL21P28, PGAP2, KBTBD4, ACP1, ATP6V1F, SUGP1, UBE2V2, PEX12, MNAT1, ZNF837, PUF60, NAA25, NFYB, TRIAP1, COA3, PGGT1B, CENPO, RAB33B, H3C8, FKBP1A-SDCBP2, RPS20, UBE2L3, CNIH1, CDS2, SZT2,
SKA2, TXNDC9, NFE2L2, JADE2, AP1G1, TSTD1, DENND2C, JMY, FRA10AC1, NUAK2, RAC2, RPS10, FKBP1A, GDPD1, BUB1B, BCRP2, FAM114A2, MFN1, TMEM120A, ZNF774, GTF3C5, RSPH14, SEC23IP, GYG1, DYNC1H1,
ITPKB, H2BC10, TMUB2, GET1, NOP58, KLHL2, TSEN2, DRC2, NDOR1, RAD1, TTPAL, VPS28, BFAR, PEX26, DET1, LRRCC1, SLC25A46, ALG8, ACO1, FAM13A, SKIC3, XPNPEP1, GATC, DNMT3A, SNURF,
COMMD1, ALKBH2, TSPYL2, RABL2A, LMF2, ELP1, KLHDC4, ZZZ3, MRPL44, PSMD10, NFKB1, PTCD2, PSMA6, DTX3L, POLR2H, TRAPPC2L, FBXL6, SLC52A2, NME3, IRS2, RFC3, IL21R, HPS3, ZNF234, RNF144A,
PITPNM1, ZNF25, CD55, FAN1, CEP57L1, NEDD1, PRDX2, HYCC1, ENTREP3, MPG, TMF1, GRAP2, LAP3, COPS5, ABHD3, SLC25A6, NAF1, WASHC2C, GPX4, RER1, WAS, SMYD5, DHFR2, PTTG1IP, TIMELESS,
MIR3190, UBE2F, HNRNPM, CDCA5, TTC23L, CES2, MRPL37, ZNF773, CCDC150, CUEDC2, PSD4, SLC26A2, ZNF30, SACK1D, ABHD8, HPS5, EEF2, FAM13B, TIGD7, MIR425, METTL16, D2HGDH, NPHP3, COX11, HNRNPUL1,
SDF2L1, ZMPSTE24, KHDRBS2, UACA, FADD, TXNDC12, ZXDC, CAD, VCF1, EID2B, DPY19L3, LRRIQ1, CEACAM1, ACBD3, ARG2, NOC2L, FOXM1, GLT8D1, ACOT7, FKBP8, SLCO4A1, AGPAT2, TUBGCP5, INTS6L, CCNH,
EIF3G, CTSH, PJA2, KBTBD7, DAGLB, BMS1P4, MYO19, TOX4, PPM1K, CHAF1B, NHERF1, LINC00426, GSPT2, CUL9, MAN1B1, PTGES3, MAD2L1, PRDX4, DDIT3, CRYBB2P1, KRAS, INKA1, MLKL, CCDC102B, NSMCE2,
RPS10-NUDT3, SNU13, IPO7, ARNT, LONP2, NF2, XPNPEP3, NAA38, FANCG, H2AC25, VTRNA1-2, ZBTB43, UAP1L1, BAX, MBIP, CENPL, AAMP, EDEM2, CUEDC1, CASP8, ARHGAP44, EVI2A, LINC00494, RALGPS1, ZNF563,
SEC24C, SPIN3, REV3L, LATS2, BUD31, TXLNA, OTUD3, MIR4519, PREP, CDKN1A, DPH1, TLNRD1, LGALS3, B3GAT3, PABPC4, LBX2, REEP5, SCARNA2, ZNF397, ORC3, RCC1, RRP1B, ENTPD4, ZNF767P, EID3,
RABL3, SNORA9, RPS23, PGGHG, MRPL41, PIGY, NMD3, DHDDS, TMEM53, RPL35A, MAP3K7, SELENOT, TMED7, ACP2, MSH2, SLC35E3, DHX40, MORF4L1, FEM1C, CLCN7, RECQL, CREB3, MTX3, GTF2F2, NHLRC4,
MICALL1, GPR18, FASTKD4, PDCD11, DDX20, ATR, AKIP1, STXBP4, CHD9, CHTF18, PPP2R3C, TMEM60, DBT, IFT172, ZNF724, MIR1908, MYL6, FBXO5, ZNF337, AFG3L2, ZNF91, TTC27, MMUT, MYL12A, STK16,
ZRSR2, ATRIP, GOLGB1, VNN2, FBXL8, CSNK2A1, JUND, CEP55, RNF130, GAK, PCCA, NT5DC3, LRRC8B, TCEAL8, NCF4, TRAK2, LRRC49, DLL1, PDE4A, DGCR2, POLR2B, COX16, GIMAP5, DNAJC11, ANKRD13C-DT,
PIGG, ZDHHC13, KPNA3, WDR73, FAM47E, MROCKI, FGGY, ZNF354B, CTDSPL2, ABCA17P, TTF1, HSPA9, DXO, ATF6, ERCC3, H1-10-AS1, RBBP9, CYBRD1, ZNF589, RPL23A, NSUN5, ZDHHC15, RANBP3, GALNT6, PIGA,
TAB1, TADA1, TBC1D15, ZNF785, PEX19, MIS18BP1, SLC39A14, MALT1, SMAP1, PLBD2, TMEM129, IQCH, NCEH1, MTMR14, ARL16, EIF4EBP2, WRAP73, CTDSP1, MIR611, PFKFB3, CWF19L2, ZNF233, DMAP1, RUVBL1, HDHD5-AS1,
TCTN3, LTV1, RBM33, NDUFA8, PIM3, ATXN3, UQCRC1, ZNF264, ERCC8, DTWD2, FKBPL, MEOX1, CCDC25, ZNF599, KDM4A, ALKBH8, IGFLR1, CKAP2L, PIN4, ERCC5, MRPL9, AP2S1, FLRT3, YKT6, ZFAND6,
MRPL20, ICA1L, IDH3B, SSBP4, PKD2, BOP1, PIEZO2, RPF2, UBAP1, WDR25, COMMD8, NRBF2, PMPCA, SP100, GNPTG, E2F8, FKBP4, IFT38, BIN3, GAPDH, DYNC2I1, PLPP6, WDR1, GSTM2, TELO2,
ZNF221, RBM18, ST3GAL3, TAF1D, NDUFS3, VWA3B, BTBD10, FBXO31, PKN3, METTL15, VTRNA1-1, KAT2B, ZFR, RAD51D, PARP15, ZFYVE1, CENPW, EXOC6B, COQ9, AREL1, CARS1, PTPRG, STARD9, BIRC5, ZNF649,
IP6K2, CFAP53, FBXL13, HIVEP2, PUS7L, RUNDC3A, SF3A3, TRIM24, UNC119, CD74, DPAGT1, ZDHHC24, PLD2, GNG7, UNC13B, EXOC1, ARMC10, FCRLA, NHLRC3, POLB, DNAJC28, ZCRB1, ZNF418, GTPBP10, TUBGCP4,
ZNF703, MAP4K5, CHST2, SNX13, PUS3, SNTA1, DTNA, ZNF576, DNAAF2, AASDH, TMEM214, ERLIN2, BTD, NIPA2, CIAPIN1, ATP5MC3, TMEM70, GANAB, GEMIN6, HBS1L, ARFGAP2, MPEG1, DDAH2, ORAI1, DHDH,
PECR, HNRNPU, RPS27, HSPBAP1, SLC9B1, CDAN1, YJU2, SURF4, GTF3A, NME1-NME2, THOC5, PAN3-AS1, EFNA4, BCL2L2, MRPS2, CNBP, COMMD2, ASNSD1, EXOSC3, SKIL, PTPN18, MIEN1, BCKDK, IDE, CD79B,
L3MBTL2, ASB8, SBDS, POLR2C, PNPT1, RPN1, GNA15, RARA, SLC46A3, RASA3, UBA2, RAD18, LAMTOR3, LSM14A, E2F7, MEST, EEF1G, PIK3R6, TOMM5, TMEM14C, INPP5B, CD47, CTCF, CCDC69, UBB,
TOMM22, POFUT2, ZNF17, KIAA0753, PRRT3, SLC12A4, POLD4, NPHP4, ODF2, ERICH6, FBXO21, KCTD17, OAS3, SLC38A7, STXBP3, MAN1A1, ZNF491, TIMP1, DDX11, OGT, DLST, POM121, ABHD5, MIGA1, ZC3HC1,
ZNF765, PDHB, GMPS, ZNF395, ZNF18, TNKS2, KBTBD6, LGALS1, SHQ1, TEX9, BYSL, TYW3, PEDS1, USP51, SDF4, PRRC1, SNRNP40, FAM171B, MFAP3, EFTUD2, FAM131A, CREM, ZNF253, DPH7, PALS2,
SLC3A2, ANK2, RILPL2, SPPL2B, EHD1, PEX11A, IARS2, THAP7-AS1, NDUFA1, RAD23A, RB1CC1, HMGB3P1, CYB5A, SPA17, PSMC3, H3C3, CTU2, DIAPH3, TM9SF3, ANKRD49, MED25, ATOX1, BRK1, BIRC3, GFM2,
ILDR1, IL12RB1, CC2D1A, TMEM223, FDX2, MAP3K20, SNAPC1, GADD45GIP1, NUFIP1, MOK, GAR1, CDC37L1, SUMF1, PPM1F, CSTB, RPL36A-HNRNPH2, MBNL2, ZNF513, ABAT, RARS1, RAB11A, WDR19, NEDD4, SEMA7A, TBC1D12,
KRTCAP2, NDUFA12, AATF, F5, TLE3, NMT1, CD52, DHODH, PRKAG1, ZNF600, SNAP29, NOP10, ITGB7, ZNF808, CHMP1B, PTPRC, HIPK1, POLD3, SYNCRIP, PEX6, EID2, MTF2, DHX38, MRPS35, ANXA11,
RNPEP, TIPARP, GALT, FN3KRP, NBAS, MRM2, TOMM6, S100A13, ZNF585A, TAF13, NPLOC4, HGS, MCAT, CTSD, LUZP1, CNOT6, UGGT2, ABCB7, PYCR2, TMEM79, KIDINS220, PCDHGA11, FCSK, MINK1, EXOC2,
SPOP, OFD1, ZNF343, USP9X, MSMO1, ZNF490, ANGEL1, LIMD1, DUSP3, SCAF8, QDPR, NCKAP1, CFDP1, AUP1, ALDH4A1, ZNF776, GEMIN2, SMARCD2, TRIM4, TTC1, DSCC1, TOMM34, COX18, TROAP, GSTA4,
RNF32, ZNF845, GRIPAP1, GPHRB, SRSF10, NRF1, TMEM59, MAPT, MRPL10, MED9, MARK3, THUMPD1, RPL37, ATF6B, PSMG4, FAM204A, C1RL, CFAP263, ZNF571, WDR18, NCOA5, STYK1, ADAMTS6, TSC22D4, XTBD1,
DDX39A, RPS6, SSBP1, SLC25A5-AS1, DYRK3, RARS2, SARM1, NME1, FGD2, SMC5, L2HGDH, FLNB, XPO4, PEG10, KDM2A, SEC13, CADM2, MPP1, NME7, RPS6KB2, REL-DT, AP3M1, IFT80, ZNF551, ZNF614,
DYNLL1, CSNK1A1, SDAD1, TRMT10C, RPL30, CCDC121, CDADC1, DGCR6L, GRPEL2, SNHG6, PANX1, METAP1D, MAPK8IP1, RBM28, TSLIG3C, OGG1, EIF4EBP3, ZNF500, METTL23, KDM5B, RPL11, ATG4A, RGS9, NUDCD3, NCAPH2,
RIOK1, CCDC57, ARMCX5-GPRASP2, PSMG1, STIMATE-MUSTN1, POP4, TIPIN, STX18, TRIM14, RBM11, ZNF587, ZNF92, ZNF562, RNF19A, PRPS1, TTC33, ZNF451, PPP1R15B, NAGPA, JOSD1, ZNF844, PML, FAAH2, NLRP1, RPTOR,
SRFBP1, TOR1AIP2, ADAT3, CLINT1, FIG4, PNMA1, IRAK2, DCTN5, ADORA2A, BTG3, STAT1, CHCHD7, SNIP1, BCL2L2-PABPN1, EPG5, ZBBX, NFIL3, NIFK, ZNF564, CLEC2D, SERPINB9P1, DNAJC17, ARHGEF18, CHD6, ACP6,
ZNF438, KIAA1143, GON4L, LAMTOR1, DPM3, ERMP1, LEMD2, ELOVL7, ETFA, AMZ2P1, MAFK, VDAC1, BBS7, GCC2, PARL, RPL18, ZNF585B, BRIP1, UCHL3, CHRNA6, MAGEH1, VPS39, EXOSC2, DFFA, SPRYD4,
ITFG1, TBCEL, DCAF10, EEF1AKMT2, ZNF890P, PKM, COX8A, ESCO2, VAT1, DDHD2, MAP1S, NDC1, WDR31, TIPARP-AS1, GPKOW, SMU1, PCMT1, RPL36, SEPTIN11, PDXDC1, MTARC2, PGS1, NAT10, SCRN2, BSDC1,
TFDP2, TMEM35B, RAP2B, EP300, SLC1A1, GUSBP11, HARBI1, AP4B1, RBMX, PLEKHN1, PDIA4, CCT6A2P, HSPB1, ZC3H10, NDUFV2, MED7, BLOC1S4, RBM5, SETD6, SLC31A2, APOBEC3C, CALR3, ZNF782, ZFP36L1, HIRIP3,
COQ10B, MKRN1, TERF2IP, GOT2, CALCRL, CDKL3, RFK, SH3BP1, MIR3615, ARL8B, SNRPF, UBE2D1, AMPD2, MIR3655, RPL21, WASL, MIR3175, YIPF5, MOAP1, SUOX, FAM8A1, PARP11, SPRY4, FITM2, AK2,
SUB1, UCK1, ZG16B, CCDC50, RPAP1, ARHGEF2, OIP5-AS1, CAMLG, ATP2A3, SLC25A3, RPA2, TOMM70, TRRAP, CNPY4, COP1, MARF1, TBCCD1, B2M, ADAM17, DBF4, CRACR2B, ORC5, ICAM3, CNIH4, DCUN1D5,
MRPL45P2, TALDO1, ASPSCR1, MMD, RSBN1L, HMHB1, EDC4, MRPS24, SETD4, CTNNBL1, TMEM156, CDC42, RPS6KA4, PSMA2, COQ5, ATL3, PDIA6, SLAMF7, PPP1CA, GIT2, NDUFA13, OTUD6B, MRPL2, FBXL3, ZNF525,
MAPK1IP1L, TUBA1C, NARS1, GHDC, ZNF85, SRBD1, ALG14, DELE1, PEDS1-UBE2V1, ANO8, NAPA, RMND5B, MRPS15, RPL36A, CDKAL1, STAT6, DDX60L, USP20, RETREG3, GTPBP4, KIF21B, HM13, OPA3, ZNF468, FNDC3B,
CCDC127, POLR2F, PBXIP1, MRPS5, CALHM2, GDE1, CFAP70, TMEM123, ZNF671, HSD17B11, CST3, AK9, DTYMK, COIL, CDK7, ERMN, NUP214, LARP4, EIF2D, DRAP1, MOCOS, ADGRF3, RFX5, MIR4707, TXNDC17,
POLD2, DPH3, KDM3B, TRAP1, WDR13, UBA6-DT, SLC7A5, CHRNA5, EIF3M, TRMT61A, UFSP2, ZNF780A, BBS2, PPCDC, CAST, PIBF1, NDUFAF2, KARS1, SERP1, STAMBP, TAF5, GMDS, AKAP8L, ACTL6A, SERINC1,
TBC1D31, COX5A, ADH6, DDX19A, CLN6, APEX1, EIF3E, DHRS13, ALDOA, PCYOX1, ANKRD54, BRD3, NDUFB8, EZR, PBRM1, STAG3L4, ETFRF1, IPPK, ZNF433, RNF123, ATP6V1E1, ATN1, MRFAP1L1, GSAP, PARK7,
SPATA13, SKAP1, HSDL1, KIAA1191, MIPEP, BRCA1, ICMT, SRSF11, ZFHX2, EPHB1, ZNF708, CFAP43, PICK1, NUDT6, ZNF569, TRIM61, TNFAIP1, TTC39B, YPEL1, COMMD4, DLX1, RP9, TTLL3, B4GALT7, STIMATE,
LSM7, MED18, TRIP6, ACAD9, TSLIG3B, PINK1, SLC22A4, TMEM255B, HMGN5, SIN3B, ZNF324B, OPLAH, ARPC1A, NDUFB10, SUGT1, SIT1, SNHG3, RPLP0, POC1A, UNC79, PDXK, ZNF44, FKBP3, TMEM147, AP2A2,
AFMID, ENO2, JPX, MAFF, GFPT1, VPS4A, HSPA2, ZNF347, CUL2, RBAK, VPS8, RNFT2, MAP2K5, ELOVL5, SSR2, TMEM161A, PSEN2, PHF7, B3GLCT, CCDC85C, AP1S1, NEK9, ZBP1, SLFN5, TRNAU1AP,
IER3IP1, IPO4, SLC30A5, PA2G4, PARS2, HMGCL, SETDB1, PRKCB, CIB2, LCA5, VPS50, IFT122, MTIF2, TMED7-TICAM2, ZNF611, CHCHD2, OIP5, FDX1, DECR2, USP2, PAXBP1-AS1, CYB5R4, PPP1R2, RNPC3, FEM1B,
EPN1, UBE2G2, CELF1, ERBB2, SNX11, RAD21, SRPRA, ERLIN1, NOC3L, UNC50, CEP76, SNHG8, ISG15, KIF16B, LETM1, ZMYND10, RHBDD3, CRBN, ZNF619, NOC4L, RERG, ZNF669, E2F6, ADCK2, SCNM1,
TMEM67, PIK3AP1, VPS72, CNNM4, GADD45A, ZNF81, CCNB2, COA5, LRRC27, FKBP11, PSMD5, ACAP1, UQCRB, CCNG2, PIGM, IMMP1L, ZCCHC8, ACAD10, SLFN11, METTL2B, NPHP1, PLA2G15, DCAF7, G2E3, DYNLT3,
CNP, RIT1, P2RY11, H1-10, CCT6B, SRF, HEATR5B, ZNF655, WDR54, CDC26, ANTKMT, GNPTAB, LRRC14, DDX55, MFN2, NISCH, MXD3, CENPF, NDUFA9, NUP133, PMS2P3, ZDHHC21, ST6GAL1, NDUFB3, MIS18A,
MIR4470, NUP35, VPS25, ITCH, AFF1, ACAP2, RCSD1, RAB8A, EXTL3, ZNF304, VPS11, RGS10, TRIM21, PPP2R1B, GUK1, CCP110, MTFR1L, HMGXB3, CPSF6, TAF1C, ZNF691, EPC2, TIAL1, ZC3H18, GPATCH4,
SCPEP1, MRPL38, TSPYL4, AKAP8, CWF19L1, BTF3, AVL9, MFHAS1, MIR3178, NDUFAF1, GK5, SAP30BP, ZBED8L, ATF4, RPL23, SIKE1, RRP15, LCMT1, PSMA3, ERLEC1, CEP83, DCBLD2, LIPT1, ZNF23, ZNF518B,
USP34, RCN2, KIF23, LRRC40, PDCL3, DCP1A, H4C5, CSRNP2, CETN3, UEVLD, SNAPC5, FCF1, PDCD2, TNKS, CCT6A, SMG6, AKR1B15, SLC35A1, RPIA, SRRM3, CLIC2, TXNRD1, SPIN2B, PRPF18, EBPL,
LMCD1, SAFB2, TYW1B, CASC3, TAF9B, EHD3, RNF139, DNAH3, NQO2, ELAC2, TMEM161B, SURF2, ECHDC2, ERI3, GSDME, TOP3A, SLF1, DDOST, PACRGL, PIGL, RPS8, MED4, ZNF169, INTS12, UROD,
THRAP3, ME1, TOP3B, NEK5, QTRT1, RAB6A, PSMB4, NDUFAB1, MIR4784, MRPS10, PFKFB2, TTC12, MBD2, LANCL1, ABCF3, RABGAP1, ALAD, RAD52, ERRFI1, SNRK, IMPDH2, RNF115, ARHGAP18, IFT81, KIAA1328,
ZNF638, TTK, NCKAP1L, TOMM20, EEF1B2, DNAAF11, GTF3C3, SCAND2P, VMA12, LPGAT1, ZNF345, BAG5, MIR4651, PSMC1, TOR2A, ZNF780B, NABP2, PHETA1, EXD3, TNFRSF8, BECN1, DNAJC7, ARRDC2, UBE2F-SCLY, RDH14,
FANCL, PTDSS2, GINS1, ZNF75A, CCDC71, MMAA, URM1, APOBEC3H, ZNF644, G3BP2, DOK1, TXNL1, WFDC3, EML4, RPL26L1, CCDC117, SLC25A11, DCAF12, PET117, TBC1D10C, ZNF557, CHCHD1, ZNF212, TRAIP, CYTH4,
KIAA1586, UBL5, MIR155HG, SPIB, NAPG, SIRT7, TAF1A, AGAP2, CRLF2, IFT56, LCP1, PDS5A, UBE2D4, SH2D2A, RPS19, SLC4A2, IFRD2, DCAF17, TBC1D30, RUBCNL, SLC1A5, NOL8, ZNF709, FTO, ANO10,
ATG4D, PNRC1, RPL41, GPN3, RNU11, ACTR6, ULBP2, CSKMT, TMEM126A, PDCD2L, ZNF548, RALA, PEBP1, NSL1, GORASP1, UPF3B, PTCD1, CEBPZ, CKAP5, EEF1AKMT1, TRNT1, TRIM25, R3HCC1, TSFM, DDX59,
ZNF746, RP2, REPIN1, PAG1, RBM48, TRMT1L, STRIP1, SRRM1, PEX3, LMAN1, TCEA1, NR1H3, PALB2, PPHLN1, TMEM120B, ZFP1, NOM1, MYD88, NUDT1, ACCS, MBD6, RANBP6, FAM234B, PEMT, UBE4A,
HAVCR2, RPS15, CLDN1, SLC39A11, SWI5, SNX20, CTNS, SCAF1, SSR3, FSCN1, YY1, CEP85, CFL1P1, MTAP, XPC, TRIP4, PHKG2, ZNF552, MINDY2, ZBTB4, EMC4, NTHL1, WDTC1, RNF113A, POLK,
ZNF440, ZSCAN16, IL1RAP, RRS1, PIAS2, GRPR, RAD51C, DCAF5, ZFAND1, POFUT1, SMIM26, TRMT1, CD48, MOCS2, DEPDC1, LY6E, TNFRSF1B, PDP2, RRP7A, TXLNB, SSR1, ZKSCAN4, TTC3, PDZD7, KIF11,
C1GALT1, SBDSP1, SCAMP4, ATP6V1C1, POP1, ZNF419, KANSL2, IRF8, DKKL1, MAK, PCLAF, PAM16, BTBD3, RASL11B, SCFD2, DKC1, VTRNA1-3, GEMIN5, MPI, TMEM39A, H4C1, RABGAP1L, GRAMD1C, H2BC14, DCP1B,
SMYD4, MRPL22, PCGF6, NOL12, PPA2, ETAA1, OSGEP, STRAP, CLUHP3, TRIOBP, TP53, TTC21A, TFAP4, UTP20, SPSB2, PARP14, PRKCSH, ELP3, XRCC5, PPP1R8, LDLR, ATF1, PLCG1, LIG4, ZNF441,
SUPT16H, SRPK1, HACD3, TSPAN3, NRROS, NPAT, LENG1, POLR1F, RBM19, TSC1, PBLD, GPAM, PEPD, REPS1, THSD1P1, LSR, ZC3H7B, KDELR1, DNASE2, ECE2, SGTA, CDT1, TIFA, GXYLT1, YIPF1,
RNF20, LMBRD2, DNTTIP1, TBK1, ATP6V0A1, GPS1, EIF3L, METTL18, OVCA2, EIF4A2, ZNF227, NCAPG, ZNF410, ATRN, NUFIP2, CCDC51, COMMD9, ENOX2, TUT1, COMMD3-BMI1, MPV17, SAT2, APLP2, FAM111A, BLZF1,
TMED9, SNORA26, UBOX5, RFT1, METTL5, ARMC7, ZNF606, TFCP2, DHX15, XRRA1, TEX10, SCFD1, PDK3, JMJD6, NUDT5, KCTD21, LRRC23, TNPO1, SLC37A4, SDR39U1, TMEM101, RSBN1, ACSF3, ST6GALNAC4, SLC25A1,
VAV2, DHX37, RGS1, TIMM10B, SASS6, NUP93, PAN2, HSDL2, ST7-AS1, LAS1L, SEM1, DYNC2LI1, NAPRT, SQOR, TP53TG1, FGF9, ZNF321P, CLNS1A, UQCRFS1, MANEA, ATP6V1H, EFCAB11, KANSL3, KCNJ2-AS1, ZNF296,
ADAT1, PAM, SNORD59A, RNF2, RIOX2, MARCHF8, PTPRU, GPR132, MARCKSL1, DICER1-AS1, TANK, JAKMIP1, KLHL8, FOXJ2, PIP4K2B, UBTF, MILIP, VCPKMT, ENPP4, PMEL, DCTN6, EPB41L5, HNRNPA1L2, SUN1, ASB1,
RAB5C, INTS11, TRIM37, DDX47, EVI2B, CD320, ZNF621, NEURL2, VTI1B, RFC1, SYNJ2, NPHP3-ACAD11, GLO1, STOML2, DEPDC7, DARS2, HMGXB4, SLC17A5, RSAD1, MRS2, ANAPC1, COPS9, MBD5, SEC22B, CCDC13,
ZNF586, COMMD3, ACYP1, ZBTB37, FAM32A, H3-3B, FRMD8, ASNS, LSM6, MYSM1, ZNF426, INTS9, GABARAPL2, LRRFIP2, UBE3D, PAPOLG, CDK5RAP1, MIR181A2HG, BOLA1, GNPDA1, TENT5A, AGGF1, FASTKD5, CYB5D2, DYNC2H1,
EMC6, HAX1, SHMT2, SNHG7, ZNF815P, IL27RA, CIITA, ZBTB24, LARS2
